Organism: Mus musculus
Source: Alliance of Genome Resources disease annotations
Evidence codes: IEA electronic annotation

Associated genes (1):
- Mc2r (melanocortin 2 receptor): implicated via orthology, IEA based on MC2R (Hsa)

Disease: glucocorticoid deficiency 1
A familial glucocorticoid deficiency that has material basis in homozygous or compound heterozygous mutation in the gene encoding melanocortin-2 receptor, which is also referred to as adrenocorticotropin receptor, on chromosome 18p11.
Identifier: DOID:0080621
Synonyms: ACTH resistance; adrenal unresponsiveness to ACTH; familial glucocorticoid deficiency 1; FGD1; GCCD1
Parent terms: is a autosomal recessive disease; is a familial glucocorticoid deficiency; is a steroid inherited metabolic disorder; is a Adrenal Insufficiency
